Set: GOCC_CHROMOSOME_CENTROMERIC_CORE_DOMAIN
Species: Mus musculus
Database: MSigDB 2026.2.Mm, GO cellular component
Description: chromosome, centromeric core domain
Exact source: GO:0034506

Members (14):
Cenpa H2ac11 H2ac13 H2ac15 H2ac22 H2ac23 H2ac24 H2ac4 H2ac6 H2ac7 H2ac8 H2bc21 H4c1 Rcc2
